neuronal ceroid lipofuscinosis 8 northern epilepsy variant
Mus musculus, Alliance of Genome Resources disease annotations

A neuronal ceroid lipofuscinosis that is characterized by onset at 5 to 10 years of age of epilepsy followed by progressive mental retardation and a mixed combination of 'granular,' 'curvilinear,' and 'fingerprint' profile lipopigment patterns and has material basis in a Finnish founder mutation in the CLN8 gene on chromosome 8p23.

Identifier: DOID:0110724
Synonyms: EPMR; Northern epilepsy; Northern epilepsy syndrome; Northern epilepsy variant; northern epilepsy variant, neuronal ceroid lipofuscinosis, Northern epilepsy variant; progressive epilepsy-intellectual disability syndrome, Finnish type
Parent terms: is a autosomal recessive disease; is a neuronal ceroid lipofuscinosis
Evidence codes: IEA electronic annotation

Associated genes (1):
- Cln8 (CLN8 transmembrane ER and ERGIC protein): implicated via orthology, IEA based on CLN8 (Hsa)
